# ZBTB7A

Organism: Homo sapiens
Source: miEAA, TransmiR Transcription factors precursor

microRNAs (536):
hsa-mir-6731 hsa-mir-3128 hsa-mir-1301 hsa-mir-7-3 hsa-mir-361 hsa-mir-4329 hsa-mir-451a hsa-mir-8075 hsa-mir-4726 hsa-mir-1302-11 hsa-mir-12130 hsa-mir-8055 hsa-mir-2110 hsa-mir-8064 hsa-mir-330 hsa-mir-4479 hsa-mir-6763 hsa-mir-620 hsa-mir-32 hsa-mir-4292 hsa-mir-7851 hsa-mir-1226 hsa-mir-6825 hsa-mir-6789 hsa-mir-3618
hsa-mir-6826 hsa-mir-212 hsa-mir-639 hsa-mir-4296 hsa-mir-103a-2 hsa-mir-6501 hsa-mir-4644 hsa-mir-3688-2 hsa-mir-3158-1 hsa-mir-200a hsa-mir-10399 hsa-mir-140 hsa-mir-224 hsa-mir-7976 hsa-mir-6882 hsa-mir-548al hsa-mir-3661 hsa-mir-4515 hsa-mir-3175 hsa-mir-486-1 hsa-mir-675 hsa-mir-4489 hsa-mir-3183 hsa-mir-7108 hsa-mir-6856
hsa-mir-6859-3 hsa-mir-3908 hsa-mir-4786 hsa-mir-1178 hsa-mir-6513 hsa-mir-561 hsa-mir-6893 hsa-mir-3178 hsa-mir-1236 hsa-mir-3188 hsa-mir-6512 hsa-mir-4762 hsa-mir-3909 hsa-mir-6792 hsa-mir-3122 hsa-mir-1302-9 hsa-mir-5004 hsa-mir-7854 hsa-mir-3650 hsa-mir-562 hsa-mir-3155a hsa-mir-4434 hsa-mir-548t hsa-mir-21 hsa-mir-6874
hsa-mir-5001 hsa-mir-569 hsa-mir-3610 hsa-mir-3163 hsa-mir-6889 hsa-mir-7111 hsa-mir-7856 hsa-mir-4745 hsa-mir-6771 hsa-mir-4522 hsa-mir-1267 hsa-mir-4714 hsa-mir-548c hsa-mir-4524a hsa-mir-125a hsa-mir-365a hsa-mir-4638 hsa-mir-4698 hsa-mir-630 hsa-mir-548aq hsa-mir-7109 hsa-mir-638 hsa-mir-576 hsa-mir-1302-3 hsa-mir-2861
hsa-mir-503 hsa-mir-6845 hsa-mir-6859-1 hsa-mir-17 hsa-mir-92a-1 hsa-mir-1306 hsa-mir-5088 hsa-mir-1281 hsa-mir-25 hsa-mir-34b hsa-mir-1181 hsa-mir-192 hsa-mir-4420 hsa-mir-548e hsa-mir-6804 hsa-mir-671 hsa-mir-3714 hsa-mir-548l hsa-mir-1537 hsa-mir-4753 hsa-mir-4435-2 hsa-mir-5094 hsa-mir-3922 hsa-mir-3153 hsa-mir-6794
hsa-mir-193b hsa-mir-4655 hsa-mir-208b hsa-mir-4424 hsa-mir-1227 hsa-mir-644a hsa-mir-3940 hsa-mir-4742 hsa-mir-601 hsa-mir-4534 hsa-mir-6796 hsa-mir-3619 hsa-mir-4258 hsa-mir-3064 hsa-mir-6892 hsa-mir-1260b hsa-mir-6864 hsa-mir-6801 hsa-mir-4710 hsa-mir-6767 hsa-mir-4641 hsa-mir-4732 hsa-mir-621 hsa-mir-181c hsa-mir-6124
hsa-mir-5585 hsa-mir-885 hsa-mir-6721 hsa-mir-6729 hsa-mir-4658 hsa-mir-1208 hsa-mir-183 hsa-mir-12136 hsa-mir-6766 hsa-mir-18a hsa-mir-567 hsa-mir-1237 hsa-mir-3928 hsa-mir-765 hsa-mir-6762 hsa-mir-550a-2 hsa-mir-198 hsa-mir-4681 hsa-mir-4647 hsa-mir-3973 hsa-mir-4736 hsa-mir-484 hsa-mir-6798 hsa-mir-6744 hsa-mir-4749
hsa-mir-96 hsa-mir-3140 hsa-mir-194-2 hsa-mir-4666a hsa-mir-6808 hsa-mir-153-1 hsa-mir-4721 hsa-mir-19b-1 hsa-mir-4659a hsa-mir-3671 hsa-mir-4511 hsa-mir-766 hsa-mir-93 hsa-mir-2277 hsa-mir-6125 hsa-mir-6793 hsa-mir-4722 hsa-mir-6738 hsa-mir-4688 hsa-mir-4734 hsa-mir-6752 hsa-mir-548at hsa-mir-4664 hsa-mir-586 hsa-mir-7705
hsa-mir-1233-1 hsa-mir-3926-1 hsa-mir-7150 hsa-mir-365b hsa-mir-4470 hsa-mir-4639 hsa-mir-3164 hsa-mir-33b hsa-mir-4480 hsa-mir-1278 hsa-mir-9898 hsa-mir-6734 hsa-mir-6843 hsa-mir-6508 hsa-mir-26b hsa-mir-5091 hsa-let-7g hsa-mir-3654 hsa-mir-6728 hsa-mir-6740 hsa-mir-4519 hsa-mir-6868 hsa-mir-182 hsa-mir-10395 hsa-mir-196a-1
hsa-mir-4755 hsa-mir-342 hsa-mir-4709 hsa-mir-4691 hsa-mir-6887 hsa-mir-1302-10 hsa-mir-4315-1 hsa-let-7i hsa-mir-3165 hsa-mir-12122 hsa-mir-6861 hsa-mir-505 hsa-mir-6880 hsa-mir-6784 hsa-mir-612 hsa-mir-10a hsa-mir-3127 hsa-mir-4777 hsa-mir-7703 hsa-mir-6759 hsa-mir-5192 hsa-mir-613 hsa-mir-10525 hsa-mir-4687 hsa-mir-4653
hsa-mir-10392 hsa-mir-7846 hsa-mir-452 hsa-mir-1843 hsa-mir-6832 hsa-mir-301b hsa-mir-6510 hsa-mir-4633 hsa-mir-4716 hsa-mir-499a hsa-mir-6777 hsa-mir-3150a hsa-mir-6779 hsa-mir-1285-1 hsa-mir-3135a hsa-mir-6810 hsa-mir-320e hsa-mir-4725 hsa-mir-762 hsa-mir-1976 hsa-mir-15a hsa-mir-3177 hsa-mir-4642 hsa-mir-3938 hsa-mir-6736
hsa-mir-185 hsa-mir-4690 hsa-mir-3675 hsa-mir-6877 hsa-mir-6079 hsa-mir-6735 hsa-mir-640 hsa-mir-6785 hsa-mir-130a hsa-mir-6790 hsa-mir-10400 hsa-mir-4312 hsa-mir-4422 hsa-mir-7855 hsa-mir-6133 hsa-mir-5047 hsa-mir-20a hsa-mir-6885 hsa-mir-424 hsa-mir-2116 hsa-mir-4741 hsa-mir-4514 hsa-mir-608 hsa-mir-1303 hsa-mir-144
hsa-mir-7113 hsa-mir-1539 hsa-mir-5194 hsa-mir-6830 hsa-mir-628 hsa-mir-6871 hsa-mir-590 hsa-mir-933 hsa-mir-33a hsa-mir-3190 hsa-mir-4640 hsa-mir-5089 hsa-mir-6862-1 hsa-mir-12127 hsa-mir-3912 hsa-mir-4444-1 hsa-mir-4706 hsa-mir-3680-2 hsa-mir-4252 hsa-mir-3692 hsa-mir-1256 hsa-mir-132 hsa-mir-8063 hsa-mir-6879 hsa-mir-3202-1
hsa-mir-641 hsa-mir-5188 hsa-mir-4523 hsa-mir-4748 hsa-mir-6765 hsa-mir-6797 hsa-mir-130b hsa-mir-103a-1 hsa-mir-6865 hsa-mir-6878 hsa-mir-607 hsa-mir-101-1 hsa-mir-106b hsa-mir-12133 hsa-mir-12124 hsa-mir-1273c hsa-mir-5090 hsa-mir-4487 hsa-mir-6757 hsa-mir-1302-2 hsa-mir-6842 hsa-mir-4747 hsa-mir-141 hsa-mir-181d hsa-let-7e
hsa-mir-4667 hsa-mir-548k hsa-mir-151a hsa-mir-922 hsa-mir-4453 hsa-mir-200b hsa-mir-5690 hsa-mir-3191 hsa-mir-3121 hsa-mir-3137 hsa-mir-147b hsa-mir-4680 hsa-mir-8086 hsa-mir-6775 hsa-mir-10397 hsa-mir-12118 hsa-mir-210 hsa-mir-4761 hsa-mir-378a hsa-mir-6746 hsa-mir-4251 hsa-mir-1228 hsa-mir-658 hsa-mir-592 hsa-mir-200c
hsa-mir-3161 hsa-mir-8089 hsa-mir-1915 hsa-mir-7974 hsa-mir-4767 hsa-mir-5009 hsa-mir-11401 hsa-mir-378i hsa-mir-4632 hsa-mir-6815 hsa-mir-550a-3 hsa-mir-4485 hsa-mir-6875 hsa-mir-1231 hsa-mir-186 hsa-mir-4804 hsa-mir-6838 hsa-mir-6739 hsa-mir-6748 hsa-mir-4498 hsa-mir-574 hsa-mir-6504 hsa-mir-1199 hsa-mir-5684 hsa-mir-548ax
hsa-mir-4728 hsa-mir-4637 hsa-mir-4517 hsa-mir-4703 hsa-mir-3197 hsa-mir-138-1 hsa-mir-8077 hsa-mir-9-2 hsa-mir-548b hsa-mir-642a hsa-mir-3609 hsa-mir-942 hsa-mir-2909 hsa-mir-558 hsa-mir-5697 hsa-mir-6886 hsa-mir-1286 hsa-mir-6855 hsa-mir-1238 hsa-mir-3917 hsa-mir-3174 hsa-mir-6802 hsa-mir-7114 hsa-mir-5680 hsa-mir-593
hsa-mir-4254 hsa-mir-3684 hsa-mir-6820 hsa-mir-6719 hsa-mir-4284 hsa-mir-320a hsa-mir-4774 hsa-mir-4435-1 hsa-mir-3125 hsa-mir-6818 hsa-mir-1289-1 hsa-mir-548h-3 hsa-mir-3658 hsa-mir-548au hsa-mir-6870 hsa-mir-1294 hsa-mir-1470 hsa-mir-1302-5 hsa-mir-7847 hsa-mir-1255b-2 hsa-mir-92b hsa-mir-7161 hsa-mir-6732 hsa-mir-6761 hsa-mir-326
hsa-mir-4701 hsa-mir-1184-1 hsa-mir-3960 hsa-mir-1825 hsa-mir-8072 hsa-mir-4677 hsa-mir-19a hsa-mir-5010 hsa-mir-1908 hsa-mir-6754 hsa-mir-4469 hsa-mir-6506 hsa-mir-4685 hsa-mir-4668 hsa-mir-3649 hsa-mir-10396a hsa-mir-3134 hsa-mir-636 hsa-mir-4257 hsa-mir-8485 hsa-mir-339 hsa-mir-99b hsa-mir-139 hsa-mir-6872 hsa-mir-4999
hsa-mir-3189 hsa-mir-4281 hsa-mir-6803 hsa-mir-5000 hsa-mir-6505 hsa-mir-4530 hsa-mir-4672 hsa-mir-4308 hsa-mir-6717 hsa-mir-3913-1 hsa-mir-142 hsa-mir-4784 hsa-mir-4467 hsa-mir-5588 hsa-mir-6787 hsa-mir-146b hsa-mir-4665 hsa-mir-135b hsa-mir-3648-2 hsa-mir-10523 hsa-mir-6816 hsa-mir-3193 hsa-mir-4795 hsa-mir-34c hsa-mir-3138
hsa-mir-5706 hsa-mir-661 hsa-mir-5189 hsa-mir-3944 hsa-mir-548aw hsa-mir-1538 hsa-mir-6862-2 hsa-mir-616 hsa-mir-320b-1 hsa-mir-589 hsa-mir-3605 hsa-mir-4448 hsa-mir-8085 hsa-mir-6077 hsa-mir-5581 hsa-mir-3939 hsa-mir-6835 hsa-mir-193a hsa-mir-16-1 hsa-mir-1296 hsa-mir-4449 hsa-mir-3655 hsa-mir-4505 hsa-mir-7-1 hsa-mir-6812
hsa-mir-4797 hsa-mir-6772 hsa-mir-3115 hsa-mir-4315-2 hsa-mir-6755 hsa-mir-6833 hsa-mir-4750 hsa-mir-6829 hsa-mir-6799 hsa-mir-4700 hsa-mir-6890
